Organism: Sus scrofa
Source: Gene Ontology annotations
Aspect: biological process
Evidence codes: IBA biological aspect of ancestor; IEA electronic annotation

Genes annotated directly (5):
- TBCA: involved in, IEA
- TBCD: involved in, IEA
- TBCE: involved in, IBA; IEA
- TBCC: involved in, IEA; IBA
- TBCB: involved in, IEA

GO term: post-chaperonin tubulin folding pathway
Completion of folding of alpha- and beta-tubulin; takes place subsequent to chaperonin-mediated partial folding; mediated by a complex of folding cofactors.
Identifier: GO:0007023
Parent terms: is a tubulin complex assembly
